abnormal GABAergic neuron physiology
Mus musculus, Mouse Genome Informatics, Mammalian Phenotype annotations of single-gene genotypes

any functional anomaly of the neurons that utilize gamma-aminobutyric acid as a neurotransmitter

Identifier: MP:0011987
Parent terms: is a abnormal neuron physiology

Genes whose perturbation gives this phenotype (7):
- Kcnt1 (potassium channel, subfamily T, member 1): Kcnt1<em8Frk>/Kcnt1<em8Frk> PMID:33113364
- Zdhhc3 (zinc finger, DHHC domain containing 3): Zdhhc3<tm1.2Lusc>/Zdhhc3<tm1.2Lusc> PMID:27875292
- Vps54 (VPS54 GARP complex subunit): Vps54<wr>/Vps54<wr> PMID:20643756
- Iqsec2 (IQ motif and Sec7 domain 2): Iqsec2<em1Frk>/Y PMID:31978606
- Grm2 (glutamate receptor, metabotropic 2): Grm2<tm1Nak>/Grm2<tm1Nak> PMID:24053122
- Ecpas (Ecm29 proteasome adaptor and scaffold): Ecpas<em1Plch>/Ecpas<em1Plch> PMID:31910261
- Chrna7 (cholinergic receptor, nicotinic, alpha polypeptide 7): Chrna7<tm1Bay>/Chrna7<tm1Bay> PMID:24983521
